# GAGAAAU

Organism: Mus musculus
Source: miEAA, miRBase Seed family mature

microRNAs (1):
mmu-miR-539-5p
